Organism: Homo sapiens
Source: Harmonizome dataset DISEASES Text-mining Gene-Disease Association Evidence Scores
Set type: disease
Association: gene-disease associations from automated text-mining of biomedical literature
Measurement: association by text-mining

Genes (614):
EGFR, NRAS, KRAS, ALK, NKX2-1, HRAS, EML4, NAPSA, ATP2C1, TP53, ROS1, XAGE1B, KIF5B, CASP3, KRT7, AKT1, CDH1, PCSK9, ERBB2, PIK3CA, STK11, NDUFC2, KRT20, BAX, ANXA1,
ASB8, RET, MMP2, KRT5, CLPTM1L, CCND1, CALB2, BIRC5, CDX2, SMUG1, ANXA5, MMP9, SFTPC, SCGB1A1, CT83, STAT3, PDYN, MUC1, DUS2, OCIAD2, SRC, MYCLP1, RASSF1, TBC1D10A, FRMD8,
ITPRIPL2, TERT, PTEN, VEGFC, CASP9, VEGFA, IGF1R, USF3, PROM1, MIR145, C21orf58, ERBB3, OGG1, CDKN2A, TMED4, CYP2A13, FAM156A, NSUN3, WDCP, GINS2, PTGS2, ERCC1, CCNB2, TXNDC12, ALDH1A1,
RAD9A, PDPN, CASP8, CCDC6, XXYLT1, PCSK7, ALDH3A1, CAPN8, CYP1A1, DDR2, HYKK, MET, GINS3, ABHD11, EDRF1, RUNX3, RHAG, TMEM88, SYCE2, NEDD9, PTGER4, CRMP1, MIR21, RGS11, UBE2F,
CDCP1, ANXA3, CHRNA5, TRAT1, MSLN, IGHV3-30, LAYN, HIF1A, MYCL, IMP3, ACTL8, PRDX1, ERGIC3, RPP40, FGFR1, MUC4, GATA6, ADGRF1, ZNF124, EAF2, RRM1, XRCC1, MIR183, KLF6, IREB2,
CD44, ABCC3, GATA5, ALDH1B1, CLDN18, SKP2, DNAI7, TP63, LETM2, ESR2, SNRPB, MTOR, DNAJA3, ASPH, ATM, SULF2, MCM2, TUBD1, ZEB1, FGF9, H2AX, ZNF311, SACK1A, ACOT8, ZMIZ2,
MYO7B, MCM7, GON4L, ENO2, ELOA3P, TRIT1, SAMD14, MAPK3, CDH2, RELCH, TMEM100, CD5L, BAG4, PRDM11, TM4SF4, ADGRF5, ESM1, ACSL1, NCOA4, CDCA5, SEC14L3, CHRNA3, AXL, UFL1, NEK2,
BMI1, KHDRBS2, MFSD2A, CBX3, ZNF746, TWIST1, CD74, TGFB1, ZNF79, SFTPB, SGK2, CHCHD7, SYCE1, KDM8, SMARCC1, PTRH2, TLE1, NOP58, BTBD2, TM4SF1, COL18A1, CLDN10, MED12L, TLE5, BCL2L11,
PRC1, TIMP2, DOK3, FEN1, ING4, TFDP1, RBM10, NAE1, CDK4, SNTG1, GMNN, MMRN2, PARP1, HYAL3, AKR1B10, PRKAR2A, KDR, PDZD4, CDKN1A, TYMP, CCAR2, CTNNB1, GPR162, PLAGL2, TYMS,
PRR13, MYBPH, ADGRA2, PMAIP1, SVIL, CITED4, RAB5A, TCF21, PCNA, CDH10, TSPO, POU5F1B, U2AF1, ANXA2, GPC5, TLCD3A, GSTM1, MYBBP1A, EPB41L2, ITPKA, ABCE1, CNTN1, COA8, DYRK3, SMAD3,
RHOT2, ADGRL2, SMC4, CNRIP1, TNS1, CDH13, BCL2L1, KRT8, TOB1, CD34, TNFSF10, SMARCA4, OCIAD1, SEMA4B, MMP15, PSMD2, GALNT16, HTATIP2, HORMAD1, EIF5, PGF, CD86, CCNL2, FN1, MED1,
MPZL2, PIP, CPNE3, ATP6V1C1, JUN, THBD, CRYZ, AKT2, CYP1B1, CEACAM6, SLC2A1, DUSP6, NNAT, BCL2, ERCC2, CDC27, MAP1LC3A, PRMT5, NUP107, PDIA4, POLR2G, ANG, XIAP, KLF17, UBE2C,
UBE2M, ENO1, ALDH1A2, POLE2, ALDH1A3, ARHGDIA, AGR2, TAF1B, OPCML, ESR1, FERMT1, ADGRB3, VWA5A, GINS4, ATAD2, B4GALT6, CAV1, ACTB, MACF1, ATP11C, EREG, FOLR1, IRAG2, ERBB4, ZHX2,
MEOX2, UGT2B17, LAX1, EEF1A2, CTSB, EVX1, BIRC7, CYP2A6, EIF2AK3, EFHD1, RASSF8, RPRM, PPA1, SDK1, SRSF1, NHERF4, MYL12A, POU5F1, GSPT2, EIF4E, CSMD3, MDM2, ARAF, NOTCH1, SOX2,
PDCD5, PLAU, VCX, HYAL2, SPP1, FUS, AREG, HOXA11, CHRM5, DPYSL5, TACC3, CDK1, TOP1, ZNF143, NTM, MACC1, PRPF6, SRPK2, SNRPE, DIABLO, GPC3, PARD6A, PKNOX1, HTR1E, OLFM1,
CLCN2, ATP5F1D, TBX1, CRKL, EPHB4, CHEK1, IL2, HSP90AA1, LEMD1, RPS6KB1, RCVRN, GSTP1, CADM1, RBMXL1, MAP2K1, TMEM53, MIR17, FOSL1, ZNRF3, WT1, VCX2, ADAM28, SOS1, MIR190A, MAGEB1,
HNRNPA2B1, SNTB1, LIPH, FGF10, HOPX, CDK5RAP3, IFI6, CCNB3, HDAC1, CENPA, KIF15, ID1, CDK2, FGFR2, ACKR5, MYO10, CASP7, SNX10, CHRNB4, HMMR, TK1, FGF2, LY6K, ADARB1, PTHLH,
MMP7, CTSD, NFE2L2, DDX39A, EPB41L1, CDCA8, MAP3K2, SOD2, AHR, CDC20, SULF1, NCAN, SPDEF, LMTK2, GRIK3, RBMX, RRM2, NXF1, VCX3B, RPL19, ROR1, RAC3, FOXA1, EPHA3, ICAM1,
GREM1, JUNB, TAL2, SMARCC2, KRT19, NOP2, ACTG1, NTRK2, LIMD1, WDR77, RAC1, BAG5, WFDC2, HMGA1, SFN, HOXA6, ACIN1, DPYD, GSTA3, SMAD4, PPM1D, DNTT, GSTA2, S100P, TENM2,
VCX3A, GSTA4, MYL6, JAK2, FLT1, MS4A3, MIR192, NPRL2, MIRLET7C, LMO3, FUT4, NUSAP1, ADAMTS8, GSTA1, SF1, NFKBIA, CYP3A43, DEPDC1, RUBCN, GLI3, NANOG, NEK9, IL6, SLC14A1, CLDN15,
RBBP7, MIA3, MED19, ARHGAP1, EYA2, TOP2A, MUC5B, TMOD4, LOX, ALDOA, MIR187, THBS1, GADD45G, SLC2A3, SOAT2, ASPM, CEP43, RAP1A, CASP2, VEGFD, AZGP1, NKX1-1, CALR, SSRP1, TNIK,
ARID2, BAG2, CSTA, RBBP6, CSF1R, BECN1, MUC17, COPB2, PKP3, ARHGAP26, HDAC9, PSMA5, LGALS1, DST, SDC1, TUBA1C, TM4SF5, CYP19A1, ACP4, EZR, EN1, E2F3, ST18, INHBB, SCRIB,
CLDN4, TGFBR2, PRKCI, ARF4, CXCL8, P2RY14, GLI2, PMEPA1, SIK2, CCNB1, DGKA, MAPK8, CCDC88A, TFG, FOXM1, FASLG, PYCR1, PAPPA2, PDCL2, PBK, LYPD3, CTSH, SHARPIN, MIR186, CAD,
SPRY1, GAPDH, HLA-DMA, RARRES1, NEUROD2, RBM5, ADAT2, ABCG2, PXN, RPS6, TPX2, STRAP, ABCG4, PSMA4, GRP, DNAJC6, CTDSPL, BAMBI, NOTCH2, DKK3, SPEG, NSD3, CCNE1, SGK3, HOXA1,
LPCAT1, BACH1, NOTCH2NLA, FGFR3, MMP10, RELA, GOLM1, CFL1, TAGLN, KEAP1, MUTYH, LGALS4, LGALS3, MUC2

Gene list: lung adenocarcinoma
A non-small cell lung carcinoma that derives_from epithelial cells of glandular origin. (Human Disease Ontology, DOID_3910)
